Organism: Homo sapiens
Source: Enrichr library Rare Diseases GeneRIF ARCHS4 Predictions
Set type: genes associated with a disease
Resource: https://www.ncbi.nlm.nih.gov/gene/about-generif

Genes (200):
CKAP5, TEAD2, MCM3AP, PRKDC, GANAB, BAZ2A, EIF4B, BAG6, YAP1, VAV2, UBR5, TMEM63B, HNRNPA3, MAPK6, CANX, ZNF664, YLPM1, GCN1, DDX42, MYH10, NACC1, CHD4, TJP1, LRPPRC, SLC38A1,
MCM4, GTF3C1, IPO7, NONO, TJP2, IPO5, HDLBP, RYK, KDM5C, EP400, G3BP1, UGGT1, HNRNPUL1, DDB1, HEATR1, LMNB2, SNX33, ACIN1, TRIM28, TRRAP, NDST1, EPHB4, TAOK2, DHX9, NFE2L1,
TEAD1, SRRM2, TCF20, UBR4, XPO1, GATAD2A, ETF1, WWC2, FBXL19, SRSF1, DHX15, MTOR, LMNB1, UBFD1, PTPN11, TNPO1, ZC3H7B, ASCC3, ATXN2L, ZDHHC5, NOMO1, PDIA4, QSER1, UBP1, SYNCRIP,
HECTD1, KDM1A, SMARCD1, PRPF8, SLC38A2, ACACA, SLC7A1, ACLY, NOP9, CAD, SSRP1, LARP1, KDM3B, EEF2, CARM1, SLC4A2, EIF3A, UBAP2L, SNRNP200, EIF4G1, DVL3, SFPQ, DAG1, ILF3, JPT2,
LAMC1, EIF3B, MOGS, FLNB, NUMA1, AFF4, FAM168B, CNOT12, YES1, RANBP2, SP1, AMOTL1, PTBP1, HCFC1, RCC2, ABL1, GTF2I, BLTP2, NSD1, LRRC59, RALGAPB, CAPRIN1, XPOT, OSBP, HNRNPA2B1,
ZBTB12, CDC42BPB, CALR, SERBP1, SEC16A, SPINDOC, PLXNB2, HTT, DIDO1, HUWE1, TRIO, SRCAP, UBTF, NUP153, SUPT6H, SLC39A7, FRAS1, SH3BP4, ACTN4, AP3D1, HDGF, PRKCI, PRRC2A, PIP5K1A, AFDN,
PHRF1, PANK3, NUP205, PTK7, KDM4A, DLG5, CLIC4, SEC61A1, PRRC2B, TASOR2, RAD23B, TCF3, POLR2A, NUFIP2, SMG5, SMARCC1, USP7, CTNND1, TM9SF3, ERF, UPF1, KHSRP, MLEC, RRBP1, HNRNPU,
TAF15, SF3B3, ANKRD52, CNOT1, NCOR2, U2AF2, CCAR2, MKI67, CLTC, DYNC1H1, INPPL1, RBM12, HYOU1, PTPRK, HNRNPL, MDN1, VCP, KPNB1, TRIP12, GPR107, CTNNA1, ARHGAP35, INCENP, MED13, FUBP3

Set: Wilms' tumor
